Organism: Homo sapiens
Source: Probes & Drugs

Targets (4):
- CYP2D6 (cytochrome P450 family 2 subfamily D member 6 (gene/pseudogene)): biochemical pActivity 4.85
- CTSD (cathepsin D): biochemical pActivity 4.88; cellular pActivity 6.85
- BACE1 (beta-secretase 1): biochemical pActivity 8.22; cellular pActivity 7.12
- KCNH2 (potassium voltage-gated channel subfamily H member 2): cellular pActivity 5.68

Compound: PF-06649283
